Phenotype: resistance to chemicals: decreased (manganese(2+))
Species: Candida albicans SC5314
Database: Candida Genome Database phenotype annotations
Parent terms: is a resistance to chemicals: decreased

Genes whose perturbation gives this phenotype (4):
- CRZ1 (DNA-binding transcription factor): null, homozygous diploid, classical genetics PMID:16044281; null, homozygous diploid, classical genetics PMID:16468987
- VPS34 (phosphatidylinositol 3-kinase): null, homozygous diploid, classical genetics PMID:15870472
- VMA7 (H(+)-transporting V1 sector ATPase subunit F): null, homozygous diploid, classical genetics PMID:15870472
- CMP1 (calcineurin catalytic subunit A): null, homozygous diploid, classical genetics PMID:16790813
